Disease: Noonan syndrome with multiple lentigines 1
Species: Caenorhabditis elegans
Database: Alliance of Genome Resources disease annotations
Description: A Noonan syndrome with multiple lentigines that has material basis in heterozygous mutation in the PTPN11 gene on chromosome 12q24.
Identifier: DOID:0080548
Synonyms: LEOPARD syndrome 1; LPRD1
Parent terms: is a Noonan syndrome with multiple lentigines
Evidence codes: IEA electronic annotation

Associated genes (1):
- ptp-2 (Tyrosine-protein phosphatase non-receptor type ptp-2): implicated via orthology, IEA based on PTPN11 (Hsa)
